positive regulation of thymocyte apoptotic process
Macaca mulatta, Gene Ontology annotations

Any process that activates or increases the frequency, rate or extent of thymocyte death by apoptotic process.

Identifier: GO:0070245
Synonyms: up regulation of thymocyte apoptosis; up-regulation of thymocyte apoptosis; upregulation of thymocyte apoptosis
Parent terms: is a positive regulation of T cell apoptotic process; is a regulation of thymocyte apoptotic process
Regulates: positively regulates thymocyte apoptotic process
Aspect: biological process
Evidence codes: IEA electronic annotation

Genes annotated directly (2):
- TP53 (tumor protein p53): involved in, IEA
- ZC3H8 (zinc finger CCCH-type containing 8): involved in, IEA
